# cis-Golgi network membrane

Organism: Gallus gallus
Source: Gene Ontology annotations
Aspect: cellular component
Evidence codes: IBA biological aspect of ancestor; IEA electronic annotation; ISS sequence or structural similarity

The lipid bilayer surrounding any of the compartments that make up the cis-Golgi network.

Genes annotated directly (3):
- RAB18 (RAB18, member RAS oncogene family): located in, ISS
- TRAPPC3L (trafficking protein particle complex 3 like): is active in, IBA
- TRAPPC3 (trafficking protein particle complex 3): is active in, IBA

Genes annotated directly: located in, IEA (5):
PMEL TMEM165 ATP2C1 RAB43 RAB30

Identifier: GO:0033106
Synonyms: cis Golgi network membrane
Parent terms: is a bounding membrane of organelle; part of cis-Golgi network
